Organism: Homo sapiens
Source: DisGeNET, all sources
Class: Disease or Syndrome

Score below 0.1, mostly text-mined (16):
- CD36 (CD36 molecule (CD36 blood group))
- NLRP3 (NLR family pyrin domain containing 3)
- ALB (albumin)
- EPHB2 (EPH receptor B2)
- GCG (glucagon)
- GJA1 (gap junction protein alpha 1)
- GLP1R (glucagon like peptide 1 receptor)
- LEP (leptin)
- LRP2 (LDL receptor related protein 2)
- PPARG (peroxisome proliferator activated receptor gamma)
- MAPK1 (mitogen-activated protein kinase 1)
- PTEN (phosphatase and tensin homolog)
- SLC2A4 (solute carrier family 2 member 4)
- NPHS2 (NPHS2 stomatin family member, podocin)
- EHMT1 (euchromatic histone lysine methyltransferase 1)
- ZGLP1 (zinc finger GATA like protein 1)

Disease: Obesity Related Glomerulopathy
UMLS: C4054325
